LINC01352
Homo sapiens, Enrichr library lncHUB lncRNA Co-Expression

Set type: genes whose expression correlates most with the named gene across public RNA-seq samples
Resource: https://amp.pharm.mssm.edu/lnchub/

Genes (100):
- GPSM1 (G protein signaling modulator 1)
- SYDE1 (synapse defective Rho GTPase activating protein 1)
- MLANA (melan-A)
- PIGY (phosphatidylinositol glycan anchor biosynthesis class Y)
- PIP4P2 (phosphatidylinositol-4,5-bisphosphate 4-phosphatase 2)
- GPR161 (G protein-coupled receptor 161)
- SIRPA (signal regulatory protein alpha)
- ATP8B2 (ATPase phospholipid transporting 8B2)
- SORBS1 (sorbin and SH3 domain containing 1)
- ALX1 (ALX homeobox 1)
- MPDZ (multiple PDZ domain crumbs cell polarity complex component)
- GPR146 (G protein-coupled receptor 146)
- CABLES1 (Cdk5 and Abl enzyme substrate 1)
- RECK (reversion inducing cysteine rich protein with kazal motifs)
- SOX10 (SRY-box transcription factor 10)
- PIP4K2A (phosphatidylinositol-5-phosphate 4-kinase type 2 alpha)
- IFFO1 (intermediate filament family orphan 1)
- P2RX7 (purinergic receptor P2X 7)
- GNG7 (G protein subunit gamma 7)
- ST3GAL6 (ST3 beta-galactoside alpha-2,3-sialyltransferase 6)
- DIP2C (DIP2 acetate--CoA ligase C (putative))
- ZSCAN26 (zinc finger and SCAN domain containing 26)
- TBC1D16 (TBC1 domain family member 16)
- MITF (melanocyte inducing transcription factor)
- ANXA5 (annexin A5)
- ANKRD40 (ankyrin repeat domain 40)
- CAPN3 (calpain 3)
- ARMCX1 (armadillo repeat containing X-linked 1)
- ST3GAL3 (ST3 beta-galactoside alpha-2,3-sialyltransferase 3)
- EDNRB (endothelin receptor type B)
- SLC35B4 (solute carrier family 35 member B4)
- MXI1 (MAX interactor 1, dimerization protein)
- HSPB2 (heat shock protein family B (small) member 2)
- ACCSL (1-aminocyclopropane-1-carboxylate synthase homolog (inactive) like)
- TOR1AIP1 (torsin 1A interacting protein 1)
- SERPINF1 (serpin family F member 1)
- NRG3 (neuregulin 3)
- ITPKB (inositol-trisphosphate 3-kinase B)
- C12orf76 (chromosome 12 open reading frame 76)
- PABPC5 (poly(A) binding protein cytoplasmic 5)
- CRTAP (cartilage associated protein)
- PRLH (prolactin releasing hormone)
- GYPC (glycophorin C (Gerbich blood group))
- MAP4 (microtubule associated protein 4)
- ASB11 (ankyrin repeat and SOCS box containing 11)
- HLX (H2.0 like homeobox)
- GAPDHS (glyceraldehyde-3-phosphate dehydrogenase, spermatogenic)
- PAX3 (paired box 3)
- ZEB2 (zinc finger E-box binding homeobox 2)
- RGS20 (regulator of G protein signaling 20)
- C1orf216 (chromosome 1 open reading frame 216)
- ZNF843 (zinc finger protein 843)
- CTSF (cathepsin F)
- NPR2 (natriuretic peptide receptor 2)
- DENND5A (DENN domain containing 5A)
- PKNOX2 (PBX/knotted 1 homeobox 2)
- TNS2 (tensin 2)
- ZBTB47 (zinc finger and BTB domain containing 47)
- TYRO3 (TYRO3 protein tyrosine kinase)
- CEP295NL (CEP295 N-terminal like)
- LIX1L (limb and CNS expressed 1 like)
- PLA2G4C (phospholipase A2 group IVC)
- TTC7B (tetratricopeptide repeat domain 7B)
- MOCS1 (molybdenum cofactor synthesis 1)
- IGSF11 (immunoglobulin superfamily member 11)
- SPACA1 (sperm acrosome associated 1)
- RTTN (rotatin)
- ZCCHC24 (zinc finger CCHC-type containing 24)
- AGPAT1 (1-acylglycerol-3-phosphate O-acyltransferase 1)
- TMEM200C (transmembrane protein 200C)
- DET1 (DET1 partner of COP1 E3 ubiquitin ligase)
- CA14 (carbonic anhydrase 14)
- GPR137B (G protein-coupled receptor 137B)
- CNRIP1 (cannabinoid receptor interacting protein 1)
- ATP10A (ATPase phospholipid transporting 10A (putative))
- SGCD (sarcoglycan delta)
- ZNF106 (zinc finger protein 106)
- HABP4 (hyaluronan binding protein 4)
- TIMP2 (TIMP metallopeptidase inhibitor 2)
- SLC12A4 (solute carrier family 12 member 4)
- SAP30L (SAP30 like)
- LRRN4CL (LRRN4 C-terminal like)
- RHOJ (ras homolog family member J)
- ARHGAP31 (Rho GTPase activating protein 31)
- WDR81 (WD repeat domain 81)
- SAMD4A (sterile alpha motif domain containing 4A)
- DNAJC18 (DnaJ heat shock protein family (Hsp40) member C18)
- EPM2A (EPM2A glucan phosphatase, laforin)
- PLPP7 (phospholipid phosphatase 7 (inactive))
- DAAM2 (dishevelled associated activator of morphogenesis 2)
- SGTB (small glutamine rich tetratricopeptide repeat co-chaperone beta)
- CD99L2 (CD99 molecule like 2)
- PHLPP1 (PH domain and leucine rich repeat protein phosphatase 1)
- DIPK1C (divergent protein kinase domain 1C)
- ECM2 (extracellular matrix protein 2)
- GYG2 (glycogenin 2)
- ABCA8 (ATP binding cassette subfamily A member 8)
- SOX6 (SRY-box transcription factor 6)
- DDR2 (discoidin domain receptor tyrosine kinase 2)
- C10orf90 (chromosome 10 open reading frame 90)
